Gene set: Lipoatrophy
Species: Homo sapiens
Database: Harmonizome dataset DisGeNET Gene-Disease Associations
Description: Localized loss of fat tissue. (Human Phenotype Ontology, HP_0100578)
Link: https://www.disgenet.org/browser/0/1/0/C1280433
Set type: disease
Association: gene-disease associations curated from genetic association studies
Measurement: genetic association by data aggregation from genome-wide association and other genetic association studies

Genes (106):
- PSEN1 (presenilin 1)
- FERMT2 (FERM domain containing kindlin 2)
- CAV1 (caveolin 1)
- TNNT2 (troponin T2, cardiac type)
- PPCS (phosphopantothenoylcysteine synthetase)
- AGPAT2 (1-acylglycerol-3-phosphate O-acyltransferase 2)
- DES (desmin)
- MFN2 (mitofusin 2)
- DMD (dystrophin)
- IGF1 (insulin like growth factor 1)
- BAG3 (BAG cochaperone 3)
- ABCC9 (ATP binding cassette subfamily C member 9)
- TNF (tumor necrosis factor)
- PDGFRB (platelet derived growth factor receptor beta)
- IL4 (interleukin 4)
- FAS (Fas cell surface death receptor)
- CSRP3 (cysteine and glycine rich protein 3)
- SDHA (succinate dehydrogenase complex flavoprotein subunit A)
- FBN1 (fibrillin 1)
- TXNRD2 (thioredoxin reductase 2)
- FLNA (filamin A)
- LEP (leptin)
- PIK3CA (phosphatidylinositol-4,5-bisphosphate 3-kinase catalytic subunit alpha)
- MYPN (myopalladin)
- BANF1 (barrier to autointegration nuclear assembly factor 1)
- INSR (insulin receptor)
- FUCA1 (alpha-L-fucosidase 1)
- RNASEH2C (ribonuclease H2 subunit C)
- NR3C2 (nuclear receptor subfamily 3 group C member 2)
- LAMA4 (laminin subunit alpha 4)
- LDB3 (LIM domain binding 3)
- DOLK (dolichol kinase)
- RAF1 (Raf-1 proto-oncogene, serine/threonine kinase)
- SLC16A2 (solute carrier family 16 member 2)
- DAPK3 (death associated protein kinase 3)
- TNNC1 (troponin C1, slow skeletal and cardiac type)
- TCAP (titin-cap)
- IL18 (interleukin 18)
- WRN (WRN RecQ like helicase)
- MYH6 (myosin heavy chain 6)
- CRYAB (crystallin alpha B)
- COL3A1 (collagen type III alpha 1 chain)
- ANKRD1 (ankyrin repeat domain 1)
- CD38 (CD38 molecule)
- DIO2 (iodothyronine deiodinase 2)
- TAF1A (TATA-box binding protein associated factor, RNA polymerase I subunit A)
- GATAD1 (GATA zinc finger domain containing 1)
- IL10 (interleukin 10)
- ESR2 (estrogen receptor 2)
- MYH7 (myosin heavy chain 7)
- ACTC1 (actin alpha cardiac muscle 1)
- PLIN1 (perilipin 1)
- PRDM16 (PR/SET domain 16)
- INS (insulin)
- SCN5A (sodium voltage-gated channel alpha subunit 5)
- BSCL2 (BSCL2 lipid droplet biogenesis associated, seipin)
- APOC3 (apolipoprotein C3)
- LMNA (lamin A/C)
- PIK3R1 (phosphoinositide-3-kinase regulatory subunit 1)
- REEP1 (receptor accessory protein 1)
- SREBF1 (sterol regulatory element binding transcription factor 1)
- LMNB2 (lamin B2)
- SLC25A24 (solute carrier family 25 member 24)
- ZGPAT (zinc finger CCCH-type and G-patch domain containing)
- ACTN2 (actinin alpha 2)
- CXCL8 (C-X-C motif chemokine ligand 8)
- SAMHD1 (SAM and HD domain containing deoxynucleoside triphosphate triphosphohydrolase 1)
- ACTB (actin beta)
- DLGAP1 (DLG associated protein 1)
- TREX1 (three prime repair exonuclease 1)
- ADAR (adenosine deaminase RNA specific)
- VCL (vinculin)
- PPARG (peroxisome proliferator activated receptor gamma)
- DSG2 (desmoglein 2)
- APOE (apolipoprotein E)
- CAVIN1 (caveolae associated protein 1)
- RNASEH2B (ribonuclease H2 subunit B)
- CD59 (CD59 molecule (CD59 blood group))
- TAFAZZIN (tafazzin, phospholipid-lysophospholipid transacylase)
- FOS (Fos proto-oncogene, AP-1 transcription factor subunit)
- IFIH1 (interferon induced with helicase C domain 1)
- TTN (titin)
- IL7R (interleukin 7 receptor)
- ADIPOQ (adiponectin, C1Q and collagen domain containing)
- RBM28 (RNA binding motif protein 28)
- IL1A (interleukin 1 alpha)
- HFE (homeostatic iron regulator)
- CLMP (CXADR like cell adhesion molecule)
- NEXN (nexilin F-actin binding protein)
- NEBL (nebulette)
- PSMB8 (proteasome 20S subunit beta 8)
- RBM20 (RNA binding motif protein 20)
- FHL2 (four and a half LIM domains 2)
- FKTN (fukutin)
- CAP2 (cyclase associated actin cytoskeleton regulatory protein 2)
- PSEN2 (presenilin 2)
- ESR1 (estrogen receptor 1)
- ZMPSTE24 (zinc metallopeptidase STE24)
- TMPO (thymopoietin)
- RNASEH2A (ribonuclease H2 subunit A)
- TNNI3 (troponin I3, cardiac type)
- PLN (phospholamban)
- TPM1 (tropomyosin 1)
- SGCD (sarcoglycan delta)
- POLR3A (RNA polymerase III subunit A)
- MYBPC3 (myosin binding protein C3)
